# positive regulation of neural precursor cell proliferation

Organism: Bos taurus
Source: Gene Ontology annotations
Aspect: biological process
Evidence codes: IEA electronic annotation; ISS sequence or structural similarity

Any process that activates or increases the frequency, rate or extent of neural precursor cell proliferation.

Genes annotated directly (2):
- NAP1L1 (nucleosome assembly protein 1 like 1): involved in, ISS
- INSM1 (INSM transcriptional repressor 1): involved in, ISS

Genes annotated directly: involved in, IEA (7):
DISP3 FZD9 KDM1A LHX2 NR2E1 PROX1 RASSF10

Further genes annotated to more specific terms (5):
CTNNB1, DCT, LRP2, SMARCD3, ZNF335

Identifier: GO:2000179
Parent terms: is a positive regulation of cell population proliferation; is a regulation of neural precursor cell proliferation
Regulates: positively regulates neural precursor cell proliferation
Child terms with annotated genes: positive regulation of neuroblast proliferation (5); positive regulation of oligodendrocyte progenitor proliferation (1)
